Transcription factor: trr (trithorax-related)
Species: Drosophila melanogaster
Database: TransmiR v3, ChIP-seq

Level 1: binding at a predicted promoter (140):
- dme-mir-9378
- dme-mir-2498
- dme-mir-281-1
- dme-mir-4946
- dme-mir-991
- dme-mir-4954
- dme-mir-988
- dme-mir-34
- dme-mir-4913
- dme-mir-2281
- dme-mir-972
- dme-mir-4973
- dme-mir-4987
- dme-mir-307a
- dme-mir-1001
- dme-mir-4949
- dme-mir-10404
- dme-mir-4955
- dme-mir-4960
- dme-mir-4958
- dme-mir-4975
- dme-mir-9384
- dme-mir-9377
- dme-mir-7
- dme-mir-33
- dme-mir-4953
- dme-mir-929
- dme-mir-3641
- dme-mir-2500
- dme-mir-1000
- dme-mir-92b
- dme-mir-4980
- dme-mir-927
- dme-mir-1004
- dme-mir-311
- dme-mir-965
- dme-mir-4982
- dme-mir-252
- dme-mir-2283
- dme-mir-190
- dme-mir-13a
- dme-mir-2489
- dme-mir-283
- dme-mir-9372
- dme-mir-4940
- dme-mir-932
- dme-mir-2492
- dme-mir-11
- dme-mir-125
- dme-mir-276a
- dme-mir-3645
- dme-mir-998
- dme-mir-967
- dme-mir-9370
- dme-mir-987
- dme-mir-996
- dme-mir-990
- dme-bantam
- dme-mir-4978
- dme-mir-184
- dme-mir-317
- dme-mir-2a-2
- dme-mir-2493
- dme-mir-2495
- dme-mir-4981
- dme-mir-3642
- dme-mir-1010
- dme-mir-310
- dme-mir-8
- dme-mir-287
- dme-mir-2282
- dme-mir-982
- dme-mir-9374
- dme-mir-4957
- dme-mir-4952
- dme-mir-9379
- dme-mir-973
- dme-mir-306
- dme-mir-4968
- dme-mir-4977
- dme-mir-3644
- dme-mir-4969
- dme-mir-4965
- dme-mir-9371
- dme-mir-100
- dme-mir-9373
- dme-mir-303
- dme-mir-4964
- dme-mir-1005
- dme-mir-4943
- dme-mir-989
- dme-mir-1013
- dme-mir-2a-1
- dme-mir-1012
- dme-mir-4984
- dme-mir-124
- dme-mir-1003
- dme-mir-2280
- dme-mir-9369
- dme-mir-12
- dme-mir-4951
- dme-mir-2b-2
- dme-mir-4985
- dme-mir-1017
- dme-mir-308
- dme-mir-276b
- dme-mir-4967
- dme-mir-966
- dme-mir-9b
- dme-mir-999
- dme-mir-304
- dme-mir-14
- dme-mir-279
- dme-mir-4956
- dme-mir-4962
- dme-mir-284
- dme-mir-1009
- dme-mir-79
- dme-mir-278
- dme-mir-iab-4
- dme-mir-971
- dme-mir-313
- dme-mir-992
- dme-mir-4972
- dme-mir-312
- dme-mir-10
- dme-let-7
- dme-mir-282
- dme-mir-9382
- dme-mir-2c
- dme-mir-13b-1
- dme-mir-281-2
- dme-mir-92a
- dme-mir-9c
- dme-mir-4944
- dme-mir-981
- dme-mir-1015
- dme-mir-974
- dme-mir-277
- dme-mir-iab-8
